neonatal inflammatory skin and bowel disease 1
Xenopus laevis, Alliance of Genome Resources disease annotations

An autoinflammatory disease that has material basis in homozygous mutation in the ADAM17 gene on chromosome 2p25.

Identifier: DOID:0061192
Synonyms: ADAM17-RELATED CONDITION; NISBD1
Parent terms: is a autosomal recessive disease; is a autoinflammatory disease; is a myocarditis; is a Neonatal Inflammatory Skin and Bowel Disease
Evidence codes: IEA electronic annotation

Associated genes (2):
- adam17.S (ADAM metallopeptidase domain 17 S homeolog): implicated via orthology, IEA based on ADAM17 (Hsa)
- adam17.L (ADAM metallopeptidase domain 17 L homeolog): implicated via orthology, IEA based on ADAM17 (Hsa)
